GO term: DNA-(abasic site) binding
Species: Homo sapiens
Database: Gene Ontology annotations
Description: Binding to a DNA site that has neither a purine nor a pyrimidine base. Apurinic sites can form spontaneously or when DNA glycosylase removes a damaged base.
Identifier: GO:0140431
Synonyms: DNA AP site binding; DNA-(apurinic site/apyrimidinic site) binding
Parent terms: is a damaged DNA binding
Aspect: molecular function
Evidence codes: IBA biological aspect of ancestor; IC inferred by curator; IDA direct assay; IMP mutant phenotype

Genes annotated directly (3):
- APEX1 (apurinic/apyrimidinic endodeoxyribonuclease 1): enables, IMP PMID:9804798
- HMCES (5-hydroxymethylcytosine binding, ES cell specific): enables, IDA PMID:30554877; IDA PMID:31235913; IDA PMID:32492421; IDA PMID:35450882; 2 more
- REV1 (REV1 DNA directed polymerase): enables, IC PMID:10536157; IC PMID:11278384
